# PIK3C2G (phosphatidylinositol-4-phosphate 3-kinase catalytic subunit type 2 gamma)

Organism: Homo sapiens
Source: KEA3, HIPPIE library
Content: binding partners from HIPPIE

Interacting proteins (19):
PLCG1, SYNJ2, INPP4A, PLCB1, PLCD3, PLCB4, INPP5E, PIP5K1C, SYNJ1, PLCB2, PLCG2, PLCD4, PIP5K1A, PI4K2B, PLCD1, PLCB3, OCRL, PI4KA, PI4KB
